Organism: Homo sapiens
Source: Enrichr library Enrichr Submissions TF-Gene Coocurrence
Set type: genes that most often occur with a transcription factor in gene lists submitted by users
Resource: http://amp.pharm.mssm.edu/Enrichr

Genes (299):
S100A10, NCOA3, TOP2A, CCT6A, FEN1, PCNA, ATP1B1, EEF1A1, IVNS1ABP, HOOK2, FLNA, CKS2, BTG1, ANLN, CBX3, FSTL1, ID2, SERPINE2, CSTB, EIF5, EIF4A1, CTPS1, TPT1, CCNA2, ANXA5,
MARCKSL1, STAT1, ID3, KLF4, STMN1, LGALS1, PBK, ATP1B3, XPO1, NEK7, PSMA7, CD164, HSPB1, ANXA1, HNRNPAB, BTG2, H2AZ1, TUBB, YWHAG, CEBPD, ABCA1, IER3, DDX5, SOAT2, MLF2,
PIK3R1, PTEN, PRDX1, SOX4, RBBP7, PRNP, IDH1, PRKAR1A, FOS, NUCKS1, MBNL1, EZR, EPRS1, RPLP0, YWHAZ, FANCA, TCF12, CAPN2, YWHAH, ACTG1, NUCLEOLIN, PPIA, MKI67, KPNB1, CCT2,
CD9, FN1, DNMT1, DNAJA1, CLIC4, CALR, ODC1, CEBPB, SERBP1, ETS1, ABCE1, SH3BGRL, GPI, SDCBP, THBS1, HSPD1, PKN1, SRSF3, AHNAK, TMPO, ANP32E, DNPEP, AMD1, BIRC5, CNN3,
SFPQ, EGR1, WSB1, SRSF7, SRSF1, MYC, CD44, HNRNPU, NAP1L1, STAT3, TSC22D1, TUBA1A, GNAS, CDK1, HSPA5, ENO1, CCNB1, NOP58, UBE2C, ANXA2, RHOB, SMC4, DYNLL1, BCL6, EZH2,
DUSP1, RAP1B, DHX15, ELOVL5, TXNIP, NPM1, SERPINB8, SPP1, SLC2A1, NR3C1, TMEM123, DDX21, RANBP1, ACTR2, MCM2, ALDOA, SCD, CELSR1, HSP90B1, HNRNPA2B1, TPI1, TUBA1B, COTL1, ACTR3, EIF4A2,
SRSF2, CNBP, GSN, LMNA, ATP2A2, POLR1G, PGK1, MRPS7, HIF1A, JUN, LAMP2, KLF6, APP, MCM7, LMNB1, DUSP6, AURKB, CCND1, LBR, MYH9, SLC3A2, IQGAP1, DDIT4, HMGCS1, PKM,
BHLHE40, KLF10, ACLY, CLIC1, RAN, MCL1, PTP4A1, HSPH1, PABPC1, RACGAP1, MCM6, MCM4, LGALS3, KPNA2, SLC38A2, SYNCRIP, PSAT1, TUBB6, NME1, POLR1B, YBX1, CHORDC1, FTH1, CDC20, IFITM3,
B2M, DPYSL2, ACTB, PCDHB16, ID1, HNRNPF, HMGB1, CDK6, BZW1, TAGLN2, P4HB, TGFBI, ITM2C, DLC1, TRAF3, MCM5, ITGB1, SMC2, LRIG1, SERPINH1, MAT2A, RRM2, TUBA1C, CALU, MTHFD2,
BASP1, CSE1L, HSPA8, PPP1CB, CORO1C, YBX3, PTGES3, HSP90AB1, MSMO1, RTN4, PFN1, USP1, HNRNPC, STAG2, NFKB1, COL4A1, CTDSP2, DDX3X, LDHA, ZFP36L1, PSAP, PTP4A2, PICALM, DDR2, HMGB2,
CTNNB1, DDOST, ACTN1, DBI, PHLDA1, ANXA3, RUNX1, HOOK1, VIM, SPARC, CFL1, MRPS12, MAD2L1, NFE2L2, CDK4, IDI1, GNAI2, SLC7A5, HNRNPH1, ECT2, AZIN1, MCM3, PXDN, MAP3K1, TFRC,
ZFP36L2, CCND2, GAPDH, CLTC, SLC25A5, TRA2B, MSN, CCN2, XBP1, TPX2, RRM1, HSP90AA1, SET, CDKN1A, FABP5, SGK1, C1QBP, ARF4, YWHAQ, DEK, PDPK1, CCNG1, ADD3, PRC1

Gene list: CBFB
